Organism: Homo sapiens
Source: miEAA, miRPathDB GO Biological process mature

microRNAs (9):
- hsa-miR-378e
- hsa-miR-378b
- hsa-miR-378h
- hsa-miR-422a
- hsa-miR-378d
- hsa-miR-378c
- hsa-miR-378a-3p
- hsa-miR-378i
- hsa-miR-378f

microRNA set: negative regulation of exocytosis
